Organism: Mus musculus
Source: Gene Ontology annotations
Aspect: biological process
Evidence codes: IBA biological aspect of ancestor; IDA direct assay; IEA electronic annotation; IMP mutant phenotype; ISO sequence orthology; ISS sequence or structural similarity

Genes annotated directly (13):
- Apoa4 (apolipoprotein A-IV): involved in, IMP PMID:15254593; IEA; ISO
- Bpifb1 (BPI fold containing family B, member 1): involved in, IBA; IEA; ISO
- Camp (cathelicidin antimicrobial peptide): involved in, IEA; ISO
- Cldn2 (claudin 2): involved in, IMP PMID:28618266
- Defb1 (defensin beta 1): involved in, IBA; ISO
- Fau (FAU ubiquitin like and ribosomal protein S30 fusion): involved in, IEA; ISO
- H2bc21 (H2B clustered histone 21): involved in, IBA; ISO
- Il4 (interleukin 4): involved in, IDA PMID:9973465
- Ltf (lactotransferrin): involved in, ISS; IEA; ISO
- Nod2 (nucleotide-binding oligomerization domain containing 2): acts upstream of or within, IMP PMID:15692051
- Pla2g1b (phospholipase A2, group IB, pancreas): involved in, IEA; ISO
- Rpl39 (ribosomal protein L39): involved in, ISO
- Sftpd (surfactant associated protein D): involved in, ISS; ISO

Genes annotated directly: involved in, IBA (24):
- Ear2 (eosinophil-associated, ribonuclease A family, member 2)
- Defb38 (defensin beta 38)
- Defb39 (defensin beta 39)
- Defb40 (defensin beta 40)
- Rnase2b (ribonuclease, RNase A family, 2B (liver, eosinophil-derived neurotoxin))
- Ear3 (eosinophil-associated, ribonuclease A family, member 3)
- Ear10 (eosinophil-associated, ribonuclease A family, member 10)
- H2bc3 (H2B clustered histone 3)
- Ear14 (eosinophil-associated, ribonuclease A family, member 14)
- Defb2 (defensin beta 2)
- Ear4 (eosinophil-associated, ribonuclease A family, member 4)
- Ear1 (eosinophil-associated, ribonuclease A family, member 1)
- Defb9 (defensin beta 9)
- Defb37 (defensin beta 37)
- H2bc18 (H2B clustered histone 18)
- H2bc14 (H2B clustered histone 14)
- H2bc27 (H2B clustered histone 27)
- Defb10 (defensin beta 10)
- Ear6 (eosinophil-associated, ribonuclease A family, member 6)
- Defb11 (defensin beta 11)
- H2bc12 (H2B clustered histone 12)
- H2bc22 (H2B clustered histone 22)
- H2bc9 (H2B clustered histone 9)
- H2bc26 (H2B clustered histone 26)

GO term: innate immune response in mucosa
Any process of the innate immune response that takes place in the mucosal tissues.
Identifier: GO:0002227
Parent terms: is a mucosal immune response; is a innate immune response
